Curated gene-disease associations, DisGeNET
Organism: Homo sapiens

CARBONIC ANHYDRASE VA DEFICIENCY, HYPERAMMONEMIA DUE TO: CA5A
CARDIAC ARRHYTHMIA WITH INCREASED SERUM CREATINE KINASE: BVES
CARDIAC ARRHYTHMIA, ANKYRIN-B-RELATED: ANK2
CARDIAC CONDUCTION DISEASE WITH OR WITHOUT DILATED CARDIOMYOPATHY: TNNI3K
CARDIAC, FACIAL, AND DIGITAL ANOMALIES WITH DEVELOPMENTAL DELAY: TRAF7
CARDIAC-UROGENITAL SYNDROME: MYRF
CARDIOENCEPHALOMYOPATHY, FATAL INFANTILE, DUE TO CYTOCHROME c OXIDASE DEFICIENCY 2: COX15
CARDIOENCEPHALOMYOPATHY, FATAL INFANTILE, DUE TO CYTOCHROME c OXIDASE DEFICIENCY 3: COA5
CARDIOENCEPHALOMYOPATHY, FATAL INFANTILE, DUE TO CYTOCHROME c OXIDASE DEFICIENCY 4: COA6
CARDIOFACIOCUTANEOUS SYNDROME 2: KRAS
CARDIOFACIOCUTANEOUS SYNDROME 3: MAP2K1
CARDIOFACIOCUTANEOUS SYNDROME 4: MAP2K2
CARDIOMYOPATHY, DILATED, 1C (disorder): LDB3
CARDIOMYOPATHY, DILATED, 1D (disorder): TNNT2
CARDIOMYOPATHY, DILATED, 1E: SCN5A
CARDIOMYOPATHY, DILATED, 1GG: SDHA
CARDIOMYOPATHY, DILATED, 1HH: BAG3
CARDIOMYOPATHY, DILATED, 1I: DES
CARDIOMYOPATHY, DILATED, 1II: CRYAB
CARDIOMYOPATHY, DILATED, 1JJ: LAMA4
CARDIOMYOPATHY, DILATED, 1KK: MYPN
CARDIOMYOPATHY, DILATED, 1L: SGCD
CARDIOMYOPATHY, DILATED, 1LL: PRDM16
CARDIOMYOPATHY, DILATED, 1M: CSRP3
CARDIOMYOPATHY, DILATED, 1MM: MYBPC3
CARDIOMYOPATHY, DILATED, 1N: TCAP
CARDIOMYOPATHY, DILATED, 1NN: RAF1
CARDIOMYOPATHY, DILATED, 1O: ABCC9
CARDIOMYOPATHY, DILATED, 1P: PLN
CARDIOMYOPATHY, DILATED, 1R: ACTC1
CARDIOMYOPATHY, DILATED, 1S: MYH7
CARDIOMYOPATHY, DILATED, 1X: FKTN
CARDIOMYOPATHY, DILATED, 2A (disorder): TNNI3
CARDIOMYOPATHY, DILATED, 2B: GATAD1
CARDIOMYOPATHY, DILATED, 2C: PPCS
CARDIOMYOPATHY, DILATED, WITH WOOLLY HAIR, KERATODERMA, AND TOOTH AGENESIS: DSP
CARDIOMYOPATHY, FAMILIAL HYPERTROPHIC 27: ALPK3
CARDIOMYOPATHY, FAMILIAL HYPERTROPHIC, 10: MYL2
CARDIOMYOPATHY, FAMILIAL HYPERTROPHIC, 12: CSRP3
CARDIOMYOPATHY, FAMILIAL HYPERTROPHIC, 15: VCL
